Organism: Homo sapiens
Source: Harmonizome dataset COMPARTMENTS Curated Protein Localization Evidence Scores
Set type: cellular component
Association: protein-cellular component associations by integrating evidence from manual literature curation
Measurement: association by literature curation

Genes (1636):
NSRP1, SPPL3, OPA1, FBL, ITGA8, ITGA1, ITGA2, ITGA3, ITGA4, ITGA5, ITGA6, TRHR, CHST2, CHST5, CHST4, CHST6, ITGAX, BCL2A1, ITGAV, ITGAL, ITGAM, ITGAD, IGF2R, SLC36A1, ART1,
ART3, ART4, CPEB4, CPEB3, CPEB2, ABAT, OPA3, AAAS, SIDT2, ABCE1, PRKAR2A, PRKAR2B, MAGT1, ITGA2B, OR2K2, PHACTR3, VMP1, NR1D2, TIMM44, RAD9A, ERGIC2, B3GAT3, B3GAT2, B3GAT1, CALM2,
CALM3, SPG21, CALM1, GSDMA, GSDMC, DLGAP2, DLGAP5, C19orf12, FBXL14, OIP5, FBXL19, PTPN13, PTPN11, PTPN14, HLA-DQB1, HLA-DQB3, HLA-DQB2, LPAR1, CAMKK2, CHMP7, OR52N4, OR52N5, OR52N2, OR52N1, HOXA13,
HOXA11, HOXA10, TDG, JPT1, ENTPD6, LRRC26, MPDU1, GCNT1, GCNT2, LPCAT4, LPCAT2, LPCAT1, DLEC1, ALPP, PDK3, PDK2, EBP, PDK4, LNPEP, ALPI, SEC61A1, ALPL, PECR, DDIT3, DDIT4,
OR8U3, ATP5F1C, NPC1, RAB3GAP2, RAB3GAP1, DAG1, ETHE1, SGSM3, KDM1A, OR1S1, OR1S2, FCER1G, FCER1A, BTG1, SRD5A3, GGA1, GGA3, GGA2, FHOD1, FHOD3, GJC2, GJC1, PSMB7, PSMB6, PSMB5,
PSMB4, PSMB3, PSMB2, PSMB1, CRIPTO, NPM2, NACC2, NACC1, VPS13A, BEX1, TMEM165, FOXN1, FOXN2, TAP1, TAP2, MACROD2, MACROD1, SELENOF, KRR1, PIMREG, SYCE1, DUX4L6, SLC18A2, SLC18A1, DUX4L9,
PHAX, SUGCT, RAB33B, SLC17A5, SLC17A3, ITCH, CHMP4A, CHMP4B, CHMP4C, ZNF300, STS, HOXB13, PPP3CA, PPP3CB, RPL12, ADRA2C, MTCH1, SYT1, SYT4, FUBP3, FUBP1, SAP30, SYP, SMPD1, SMPD3,
BRIP1, PATL2, ENO1, NPY2R, ENO3, ANKFY1, OBSCN, MCL1, SORBS1, SORBS2, FBXO10, FBXO11, FBXO17, BCLAF1, PLA2G6, PLA2G3, CCDC78, H2BC26, FKBP1A, MAP10, VGF, MAP1S, CCP110, RPL18A, EPB41L1,
EPB41L3, EPB41L5, ACSS2, ACSS1, WNT2, WNT1, AGXT, WNT4, PCNA, ZBTB7B, PCNT, DKK1, ILF3, ILF2, BOK, PPT1, NGLY1, LMX1B, OR6V1, CNR1, OTULIN, TGS1, ANKS1B, ADAM10, ADAM12,
ADAM15, HAGH, G3BP1, OPALIN, NDEL1, SHANK1, PCSK9, PCSK2, PCSK1, PCSK6, PCSK7, PCSK5, SAMSN1, PAXIP1, DCAF1, CDC34, OR2T34, OR2T35, OR2T33, UNKL, CCNA2, DIAPH2, DYNC1I1, VPS28, DYNC1I2,
SKA1, SKA3, SKA2, PPP1R13B, PPP1R13L, OR4A47, ATP7A, ATP7B, MPHOSPH9, MPHOSPH8, MPHOSPH6, MGA, GJB6, ADSS2, GAS2L1, GAS2L3, GAS2L2, JPT2, ZW10, GABBR1, NLGN3, ARHGAP44, NUP107, TNNT1, CDC42EP2,
CDC42EP5, CDC42EP4, ABI2, ABI3, ABI1, TESC, PITPNC1, AOC2, IL26, CLINT1, AHRR, ADCY4, ADCY1, ADCY2, ADCY3, NUCKS1, XRCC3, XRCC2, XRCC5, XRCC4, XRCC6, ELAC2, MACROH2A2, ADCY10, OPN1MW,
KCNA5, OPTN, BHMT, FTL, MCCC1, ACACA, ACACB, BACC1, OR8J3, OR8J1, CYFIP2, LHPP, OR2C3, OR2C1, OR51A2, MRGPRF, MRGPRG, HES1, BCL9, BCL6, BCL3, BCL2, CLMP, MTM1, SERPINB9,
SERPINB8, CSNK1G1, SERPINB2, SERPINB5, SERPINB6, ELP6, ELP5, ELP4, ELP3, ELP2, SPRYD4, KLHDC3, ASXL1, ASXL2, SPATA13, SPATA18, CPLX2, HFE, GPR146, GPR142, GPR143, GPR148, GPR149, HLA-B, CITED1,
DAGLA, DAGLB, HIRA, RIN1, RIN3, WWOX, RIPK3, RIPK2, SRCIN1, MMS19, POU4F1, POU4F3, LINC01547, FBF1, RASA4, RASA1, RASA2, RASA3, ACTN2, ACTN1, BEX3, ACTN4, EZR, AMER1, OR5J2,
GPR152, GPR150, ABLIM1, ABLIM3, ABLIM2, GPR157, RAB6A, RAB6B, RAB6C, DAOA, GDI2, GDI1, TFAP4, SPDL1, SPART, SPTA1, HGSNAT, CRYZL1, SERF2, OR4L1, NAT8, NAT2, NAT1, ADGRL4, ADGRL2,
ADGRL3, KYAT1, COX5A, COX5B, TMEM254, PPFIA4, SLC35F6, SUPV3L1, TSPAN17, EAF1, EAF2, FOXF2, SYNCRIP, TYR, PDXK, ALG2, ALG3, PDXP, RTN1, RDM1, INMT, FECH, ADAP1, ADAP2, KLHL12,
KLHL13, KLHL14, SLN, PHYH, NOTCH4, MEAF6, NOTCH2, NOTCH3, ZNF655, RAPGEF5, RAPGEF6, RAPGEF1, RAPGEF2, POC1A, POC1B, SNRPD3, SNRPD2, SNRPD1, NMBR, IFT43, GLDN, GLDC, PC, GPHRB, GPHRA,
EHMT1, MARK4, MARK1, MARK2, MARK3, IGBP1, TPD52L2, TPD52L1, WDR12, WDR11, WDR19, USP9X, ZFP42, PLOD3, APEH, NKX6-2, KCTD13, CRCP, H6PD, SLC25A31, SLC25A32, TUBA1C, TUBA1B, TUBA1A, POMT1,
AIF1, AGPS, STOM, LGALS12, OR13G1, SSRP1, GPC1, GPC4, MPHOSPH10, NYX, NSD2, NXF2B, ALDH3A2, ALDH3A1, EDC4, ANAPC1, ANAPC2, ANAPC5, ANAPC4, ANAPC7, PSMD14, PSMD11, PSMD10, PSMD13, PSMD12,
NMI, EXOSC10, MOBP, MYLK2, OR10S1, MOB4, EEF1A1, GCHFR, MNDA, CEP43, CALY, CALR, CHPF, DHX29, AGMO, RFFL, ZFHX3, RFC2, RAB27A, RAB27B, LSAMP, CYP2D6, SPRR4, SPRR3, TRIM9,
TRIM8, PFN2, TRIM2, TRIM5, TRIM4, TRIM7, TRIM6, PPA1, NUP62, CSF1R, SIPA1, SSX2IP, PPAN, OR7A5, DCXR, NFYC, NFYB, NFYA, SKIL, CYTH1, GCGR, CYTH3, CYTH2, CYTH4, DPH3,
SPAST, THRB, THRA, TAF4B, DCX, CDH20, FLRT1, FLRT3, FLRT2, TLE5, AEN, PPP6C, CEP128, EIF4EBP3, CEP120, YBEY, SH2D1B, SH2D1A, PDHA2, PDHA1, ERCC6, MRPS17, CKMT2, CD247, FMR1,
LYPD3, CALCOCO1, CALCOCO2, RGS5, RGS6, RGS2, CDK2AP1, MLYCD, CD28, MRPS9, MRPS6, MRPS5, IFI35, CD27, IFI30, CD24, FAT1, LSM6, AKR7A3, OR4F29, OR4F21, H1-6, OR8B2, OR8B3, PLCD3,
OR8B4, PLCD1, H1-3, H1-4, OR8B8, H1-1, H1-5, H1-2, GNMT, CKMT1A, CKMT1B, BCL2L14, BCL2L11, BCL2L13, BCL2L12, GTF2H3, GTF2H2, GTF2H1, GTF2H4, ALDH1B1, SMARCC2, SMARCC1, BLOC1S6, BLOC1S1, NADK2,
OCA2, YBX1, YBX3, STIP1, SDCCAG8, NCOA2, NCOA3, NCOA6, NCOA5, RIF1, STARD3NL, SREK1, ERO1A, CDIP1, GUCY1B2, AP1S1, ERF, ERG, ERH, NSMCE3, NLGN4X, NCR1, IDI1, IDI2, PGR,
TRAIP, UBA52, DND1, OR5B3, OR5B2, BTG3, OR4D1, OR4D2, OR4D5, OR4D6, FANCG, FANCE, FANCC, FANCB, FANCA, HNRNPAB, FANCM, FANCL, CA5B, CA5A, HNRNPA3, HNRNPA1, ADGRD2, ADGRD1, HOXA7,
HOXA6, HOXA5, HOXA4, HOXA3, HOXA2, HOXA1, HOXA9, B9D2, HSPD1, CIAO3, FUT2, ATP10A, ATP10B, ATP10D, KRIT1, TRABD2A, SCRIB, TYMS, WWP2, WWP1, PRTN3, CTSH, CTSK, CTSL, CTSO,
CTSA, CTSB, CTSC, CTSD, CTSE, CTSF, CTSG, CTSZ, CTSS, AMMECR1, EMD, AFF4, AFF3, AFF2, WASHC5, UBA2, UBA1, PWP1, PHF20, RPAIN, PNO1, GPR62, GPR63, GPR61, GPR68,
GNS, RPAP2, JARID2, INSM1, TMEM33, NT5C1A, OR14J1, SDS, ANO10, POGZ, PEX11G, NRCAM, LYN, ACOT11, IP6K3, IP6K2, NR5A1, NACA, GATAD1, PDGFC, TP63, MARS2, CRHBP, FERMT2, CRNKL1,
TPTE2, USP6NL, USP10, USP11, USP16, USP14, USP15, USP18, USP19, UBAC2, SUPT5H, FXR2, CHCHD3, RPL7A, CHCHD6, CHCHD4, OVCA2, ZNF513, HNMT, TMTC2, TSPYL2, VWF, SI, B4GALNT1, NDE1,
NUDC, NRP1, OR1J4, GSTA4, GSTA1, GSTA2, GSTA3, DYNLT3, STRAP, UBL4A, SIGLEC10, KIFC3, DMRT1, EPOR, OR2M2, PLPBP, AGAP2, BASP1, SLC23A2, YWHAQ, YWHAB, YWHAG, FCRL6, FCRLA, FCRLB,
HTR1D, PDCD1LG2, CHST12, ROCK2, AGER, WNK3, PLD6, PLD1, RRP1, SCO1, RRP8, GRIA4, ACSBG2, SCNN1B, SCNN1A, TSLIG3B, CLEC9A, SCUBE3, SCUBE1, ZNF750, SMIM14, HACE1, DBR1, PPIE, PPID,
PPIC, PPIB, PPIA, FGF1, CAMSAP1, DCPS, PTHLH, DCP2, ATF6B, PDE7A, TDP2, PIR, AQP11, AMT, GLRB, RBM27, RBM25, RBM22, EPHA5, EPHA3, EPHA2, EPHA1, CD200R1, ARL1, ARL3,
ARL2, ARL6, RRM2, RRM1, ZC3H12D, TH, TF, MLXIPL, TXNL1, CYP3A5, SRSF11, SRSF10, NECTIN1, ZFYVE21, SULT1E1, TPCN1, BBOX1, ARL13B, TICRR, MC3R, RIPPLY3, SLC4A4, SLC4A1, DCTN2, DCTN3,
DCTN1, DCTN6, DCTN4, DCTN5, RPS4Y1, KNTC1, PLCL2, IGSF3, MOB1B, TRAK1, ITGB1, ITGB3, ITGB2, ITGB5, ITGB4, ITGB7, ITGB8, AICDA, RAN, ALDH5A1, TEFM, IL9R, RNASEH2A, RNASEH2C, RNASEH2B,
MAOB, MAOA, NEIL1, NEIL3, HNRNPR, AHI1, SNCAIP, C1QBP, HNRNPL, TAAR5, TAAR6, TAAR1, TAAR2, TAAR8, RCE1, UVSSA, ABCB7, ABCB6, ABCB5, ABCB4, ABCB9, GOLGB1, PMAIP1, SNRNP200, GADD45A,
GADD45B, GADD45G, KCNV2, ITGA10, ITGA11, CCKBR, MAML2, MAML3, MAML1, HERC1, HERC3, HERC2, SLCO2B1, MKNK2, MKNK1, CD58, LRP2, LRP6, HLA-DOA, HLA-DOB, STIM1, STIM2, ANTXR1, ANTXR2, OR51S1,
C8A, TBCCD1, MAP6, MAP7, MAP4, TEAD3, TEAD2, TEAD1, CAMLG, TEAD4, PTPN22, PTPN23, PLEKHF2, CHIT1, DAAM1, YY1AP1, MAPT, HLA-DQA1, HLA-DQA2, UTS2R, HK2, HK1, MSRA, SUPT4H1, TBX1,
EED, MAPKAPK5, MAPKAPK2, PDHX, PDHB, SAMD8, SAMD9, OR4K13, FAM111A, SGF29, DROSHA, CHRNA4, CHRNA5, CHRNA6, CHRNA7, CHRNA1, CHRNA2, CHRNA3, TTC21B, XBP1, FSHB, FSHR, PEF1, AP5Z1, ARFRP1,
KDM2B, PSMG1, TSLIG2, FOXM1, GDAP2, GDAP1, FAHD1, ILDR1, CDCA2, CDCA7, CDCA8, RSF1, MUC4, SPRED2, RELA, HDGF, PTH2R, KLK5, KLK6, KLK7, KLK8, TRIM6-TRIM34, COPS8, COPS2, COPS3,
COPS6, COPS4, COPS5, MDGA1, FDFT1, CYP27A1, DDRGK1, NOAZFP, TEX10, SLCO1A2, CXADR, CYP24A1, ZNF33A, PATL1, MAD2L2, MAD2L1, GALNS, DYNLL1, DYNLL2, PRDM5, GPS1, GPS2, GLO1, NPY1R, TTC17,
TTC19, SLC31A1, RICTOR, EGR2, EGR1, INF2, ZEB1, OBSL1, KIF16B, CATIP, SFRP1, SFRP4, WAPL, CEMIP, LACRT, AADAC, EPCAM, COL6A1, WBP4, KLK13, KLK11, MORF4, PCM1, MAD2L1P1, LRRK2,
TGFB1I1, MRPL11, MRPL12, MRPL13, MRPL18, MRPL19, KDSR, SNCB, RNF126, RTRAF, NBN, NFKB1, NFKB2, RAB40AL, SIAH1, SIAH2, PHLPP1, P2RX2, P2RX4, RMDN3, CALB1, DENND1A, DIS3, BAP1, SHARPIN,
TUT4, PTGR1, MTUS1, CEP112, ADARB2, BPNT2, ADARB1, CHKA, CHKB, DST, DSP, HOPX, CAPZA1, TRPC4AP, CCDC77, GRIN3A, RGCC, FADD, NFATC2, RPL37A, AP2B1, GFER, CYP26B1, PCDH12, ALKBH8,
VPS53, ALKBH7, ALKBH3, ALKBH1, PVR, THAP1, SNW1, ALPG, NRIP1, VTI1A, VTI1B, CHERP, RBAK, TEKT1, TEKT2, FOS, KIAA0753, SAFB2, SEC14L2, UPF1, UPF2, IL1A, KRT6C, COMT, IL15,
PINX1, VPS26C, AEBP2, LTA4H, OR52L2P, ZDHHC21, ISL1, AKR1B1, MS4A2, DNTT, ZNF148, DSC3, DSC1, MAGOH, SOD2, SOD1, TYSND1, INO80, NUP153, OR2F1, NUP155, MAPK3, MAPK1, BCOR, CREB3L2,
SERPINA2, SERPINA3, SERPINA5, FOXRED2, SYNPO, CTC1, ANP32E, ANP32B, ANP32A, HPSE2, ALMS1, MUC17, MUC16, MUC12, OR52K1, GPR119, CTCF, OR2L3, RASGRP2, RASGRP3, RASGRP1, RASGRP4, HSCB, HCK, ZNF425,
ZNF423, NEDD9, P2RY14, NEDD1, P2RY10, P2RY11, P2RY12, P2RY13, SFR1, RUBCN, DDHD2, OR5W2, RBMY1J, DAB2, RAB5A, RAB5C, RAB5B, RAB29, CSRNP2, COX6C, BUB1, BUB3, NUPR1, ADSS1, NASP,
OGT, TMEM138, FOXE1, FOXE3, SLC35H1, SLC35C1, XG, CRHR1, CDYL, TCP10L, TECPR1, CDY1, COQ4, FCHO2, FCHO1, SKI, CLDND1, GEM, RIC8B, DENND2A, PHF8, PHF6, PHF2, PHF1, RPS26,
RPS27, RPS24, RPS25, RPS23, RPS20, RPS21, RPS28, RPS29, OR1E2, OR1E1, ATRX, CHMP1A, PREP, MIEN1, TMBIM4, TMBIM1, DRD5, DRD3, DRD1, NOSIP, ENTPD4, ENTPD2, SNAPC3, SNAPC2, SNAPC1,
SNAPC5, SNAPC4, PROCR, ODF2, STAMBP, TBXA2R, CNTLN, TMSB4X, SVBP, VHL, CDKN3, UBE2G2, CIAO2B, CEBPZ, SGPL1, APBB1, APBB3, WDR6, WDR5, WDR4, DIAPH1, COX6A1, COX6A2, POU2AF1, XRRA1,
SNX33, CHRAC1, GABRR1, GABRR2, TRIM55, TRIM54, RNASET2, CCNDBP1, NUS1, ATP6V1E1, HSD17B8, PRMT2, HSD17B1, HSD17B4, HSD17B6, HSD17B7, ALDH3B1, ZNF219, PARD3, PSKH1, IL33R, CEP192, TNFRSF21, TNFRSF25, HTATIP2,
SLC29A3, SLC29A2, SLC29A1, SARM1, RFC5, RFC4, RFC1, OR5AK3P, CBX8, CBX7, CBX6, CBX5, CBX4, CBX3, CBX2, CBX1, ACADSB, SHOC2, ERCC8, OR10Z1, ERCC1, ERCC2, ERCC3, ERCC4, ERCC5,
CD244, MRPS16, MRPS15, MRPS14, MRPS12, MRPS10, PFKM, PFKL, PRIMPOL, SNURF, THOP1, CLEC4M, SSR1, SSR2, SSR3, SSR4, CASP8AP2, USB1, POU6F1, B9D1, HM13, PGK1, OXA1L, SLC12A4, DPM3,
DPM2, DPM1, CHURC1, CDH11, CDH13, CDH12, CDH15, CDH19, CDH18, OR4A16, OR4A15, NIPBL, MBP, NPBWR1, CKAP2, HTR1A, CKAP4, CKAP5, BCL2L1, ITSN1, ITSN2, TDP1, FAM193B, TREH, MEFV,
PCMT1, SLAIN2, CPA3, OS9, NPHS2, NPHS1, ARG2, TMEM50B, ABL1, ABL2, TMED7, TMED5, TMED3, TMED2, TMED1, BAIAP2L2, BAIAP2L1, HNRNPU, TMED9, HNRNPK, HNRNPM, HNRNPC, HNRNPD, HNRNPF, TADA1,
TADA3, CD52, CD53, CD55, CD59, SRP54, SLC11A1, KDM8, SRA1, SPATA2, H4C3, H4C2, H4C1, H4C6, H4C5, H4C4, H4C12, H4C11, H4C9, H4C8, H4C13, OR9I1, PTRH2, HIPK2, OR5D18,
GTF3C1, MFSD12, GTF3C5, GTF3C4, OR5D13, OR5D14, OR5D16, GAR1, ATAD1, TCIRG1, FRAT1, MTIF2, FAM20B, AGGF1, EEA1, FXN, AHCTF1, ARL2BP, CHM, RINT1, SH3BGRL, PINK1, CAMTA2, CAMTA1, NPFFR2,
NPFFR1, RPS6KB1, TRADD, RPS6KB2, ISY1, F2RL3, F2RL2, F2RL1, XAB2, ST6GAL1, NPTN, ERO1B, SULT2A1, DCAF7, DCAF6, DCAF5, DCAF4, DCAF8, POLR3F, POLR3G, POLR3D, POLR3E, POLR3B, POLR3C, POLR3A,
POLR3H, HOXD8, HOXD9, HOXD4, HOXD1, HOXD3, MTPAP, FBP2, FOXJ2, LARGE1, CDK11A, SCRN1, TNP2, TNP1, NPBWR2, RBCK1, SLC52A1, SLC52A3, SLC52A2, PACC1, SLC6A16, HMGCS1, HMGCS2, OR2AK2, CALHM1,
HPN, FBP1, DELE1, DVL2, KRAS, URI1, EEF1G, ADAM9, RPL8, RPL9, RPL6, RPL4, RPL5, RPL3, FEN1, SCX, ERMAP, TROAP, SLC32A1, ITM2C, KLHL42, PAXBP1, RPL7, APAF1, OR1M1,
BRWD1, PRM1, PRM2, ACVR1, HOOK2, HOOK3, HOOK1, MIEF1, MIEF2, TBC1D10C, TBC1D10A, BPIFB3, CAMK2D, CAMK2G, CAMK2B, ENOX2, WDR41, WDR44, WDR48, JAK2, JAK1, NMRAL1, PRKDC, ACO1, MKRN2,
TMEM67, SLC7A9, MCAM, MCAT, EMX1, PRKD1, PRKD2, PHETA2, PHETA1, ITM2B, KLHL41, KLF6, KLF4, KLF1, KLF9, TWNK, REST, POU1F1, PHF21A, VPS25, MAP3K10, ZNF540, RARA, RARB, JAKMIP1,
NMT2, PTGES3, PTGES2, SYF2, CCAR2, PTPRCAP, MRPS18A, MRPS18B, MRPS18C, MTREX, VPS52, DNAJC13, DNAJC10, EPRS1, DNAJC19, EDF1, SCML2, NRM, NRL, NUP214, TPGS1, KIAA0319L, EVX1, EVX2, DUOX1,
ECH1, HARS1, RAB22A, SALL4, SALL1, CYP1A1, CYP1A2, FIS1, ZMIZ2, OR5H15, OR5H14

Gene set: cell
The basic structural and functional unit of all organisms. Includes the plasma membrane and any external encapsulating structures such as the cell wall and cell envelope. (Gene Ontology, GO_0005623)
